Set: response to nutrient levels
Species: Homo sapiens
Database: Harmonizome dataset GO Biological Process Annotations 2023
Description: Any process that results in a change in state or activity of a cell or an organism (in terms of movement, secretion, enzyme production, gene expression, etc.) as a result of a stimulus reflecting the presence, absence, or concentration of nutrients. (Gene Ontology, GO_0031667)
Link: http://amigo.geneontology.org/amigo/term/GO_0031667
Set type: biological process
Association: gene-biological process associations from curated gene annotations
Measurement: association by literature curation

Genes (36):
ATF4, CD68, CREBBP, CSH1, CSH2, CSHL1, EIF4G1, FAM107A, FLNB, GH1, GH2, KCNB1, LGSN, MAPKAP1, MEAK7, MLST8, MTOR, OTUD3, PPARD, PRKAA1, PRKAA2, PRKAB1, PRKAB2, PRKAG1, PRKAG2,
PRKAG3, PRL, PRR5, RICTOR, RPS6KB1, RPTOR, SCTR, UCN3, UCP1, ULK1, UTS2
